Relations of Homo sapiens PCDHGB7 in MSigDB transcription factor motif sets, through Pathway Commons

PCDHGB7 has its expression controlled by PDX1; POU1F1.